# Allanson Pantzar McLeod syndrome

Organism: Homo sapiens
Source: DisGeNET, all sources
Class: Disease or Syndrome

Score 0.3 or more (4):
- REN (renin)
- ACE (angiotensin I converting enzyme)
- AGT (angiotensinogen)
- AGTR1 (angiotensin II receptor type 1)

Score 0.1 to 0.3 (4):
- DHCR7 (7-dehydrocholesterol reductase)
- PAX2 (paired box 2)
- HAAO (3-hydroxyanthranilate 3,4-dioxygenase)
- EBF3 (EBF transcription factor 3)

UMLS: C0266313
